GOMF_3_5_CYCLIC_NUCLEOTIDE_PHOSPHODIESTERASE_ACTIVITY
Mus musculus, MSigDB 2026.2.Mm, GO molecular function

3',5'-cyclic-nucleotide phosphodiesterase activity

Exact source: GO:0004114

Members (26):
- Gm45837
- Pde6d (phosphodiesterase 6D, cGMP-specific, rod, delta)
- Pde1c (phosphodiesterase 1C)
- Pde4d (phosphodiesterase 4D, cAMP specific)
- Enpp1 (ectonucleotide pyrophosphatase/phosphodiesterase 1)
- Pde4a (phosphodiesterase 4A, cAMP specific)
- Pde10a (phosphodiesterase 10A)
- Pde1a (phosphodiesterase 1A, calmodulin-dependent)
- Pde4b (phosphodiesterase 4B, cAMP specific)
- Pde1b (phosphodiesterase 1B, Ca2+-calmodulin dependent)
- Pde5a (phosphodiesterase 5A, cGMP-specific)
- Pde6h (phosphodiesterase 6H, cGMP-specific, cone, gamma)
- Pde4c (phosphodiesterase 4C, cAMP specific)
- Pde8a (phosphodiesterase 8A)
- Pde9a (phosphodiesterase 9A)
- Pde3a (phosphodiesterase 3A, cGMP inhibited)
- Pde11a (phosphodiesterase 11A)
- Pde6c (phosphodiesterase 6C, cGMP specific, cone, alpha prime)
- Pde7a (phosphodiesterase 7A)
- Pde3b (phosphodiesterase 3B, cGMP-inhibited)
- Pde8b (phosphodiesterase 8B)
- Prune1 (prune exopolyphosphatase)
- Pde6g (phosphodiesterase 6G, cGMP-specific, rod, gamma)
- Pde7b (phosphodiesterase 7B)
- Pde6b (phosphodiesterase 6B, cGMP, rod receptor, beta polypeptide)
- Pde6a (phosphodiesterase 6A, cGMP-specific, rod, alpha)
